Organism: Xenopus tropicalis
Source: Alliance of Genome Resources disease annotations
Evidence codes: IEA electronic annotation

Associated genes (1):
- cc2d1a (coiled-coil and C2 domain containing 1A): implicated via orthology, IEA based on CC2D1A (Hsa)

Disease: autosomal recessive intellectual developmental disorder 3
An autosomal recessive intellectual developmental disorder that has material basis in homozygous mutation in the CC2D1A gene on chromosome 19p13.
Identifier: DOID:0081179
Synonyms: CC2D1A-RELATED CONDITION; CC2D1A-RELATED DISORDERS; INTELLECTUAL DISABILITY, AUTOSOMAL RECESSIVE 3; mental retardation, autosomal recessive 3; MRT3
Parent terms: is a autosomal recessive intellectual developmental disorder
